dynactin complex
Homo sapiens, Harmonizome dataset GO Cellular Component Annotations 2015

A 20S multiprotein assembly of total mass about 1.2 MDa that activates dynein-based activity in vivo. A large structural component of the complex is an actin-like 40 nm filament composed of actin-related protein, to which other components attach. (Gene Ontology, GO_0005869)

Link: http://amigo.geneontology.org/amigo/term/GO:0005869
Set type: cellular component

Genes (8):
ACTR10, ACTR1A, ACTR1B, DCTN1, DCTN2, DCTN3, DCTN4, DCTN6
